Organism: Mus musculus
Source: Enrichr library TargetScan microRNA 2017
Set type: predicted targets of a microRNA
Resource: http://www.targetscan.org/

Genes (203):
4833439L19Rik, Abcc9, Abtb3, Acaca, Acad11, Acsl6, Adam12, Adam9, Adora2a, Ak4, Akip1, Aldh1b1, Alox5, Ankrd35, Apobr, Arap2, Atp2b1, B3galt5, Bach1, Bahd1, Best3, Brd3, Btbd19, C10ORF95, Cbx1,
Ccnj, Cd99l2, Celsr1, Cemip, Clic5, CLLU1, Coa5, Col19a1, Col6a3, Coro1c, Cox15, Cplx4, Crispld2, Crkl, Crls1, Csrnp2, Dcstamp, Ddx21, Dedd, Dennd1b, Derl1, Dhx15, Dlst, Dlx4, Dmd,
Dut, Eed, Efcab14, Eif2s2, Epb41l4b, Eps8l1, Esrrg, Ezh1, Fam120a, Fat3, Fbn1, Fbxw11, Fgf23, Frmd6, Fzd3, Gabarap, Gas2l1, Gcc2, Gdf10, Git2, Golgb1, Gphb5, Hmg20a, Hnrnpul1, Hsf2bp,
Id4, Impg2, Insig2, Iqgap1, Irf1, Itpripl2, Jakmip3, Kbtbd12, Kcnv1, Kdm2a, Kl, Klf3, Klhl5, Kpna4, Lancl3, Large1, Lgalsl, Lgi2, Lhfpl2, Lhx1, Lhx6, Lingo2, Lmln, Lmnb1, Lrtm1,
Ltbp2, Macf1, Map3k1, Megf11, Mfsd6, Mms22l, Moxd1, Pfn2, Mpo, Muc15, Ncs1, Ndel1, Ndufaf2, Necab1, Nfxl1, Npy5r, Ntrk2, Nuak1, Ociad1, Onecut2, Otud7b, Pcmtd2, Phactr2, Pisd, Plat,
Preb, Mbp, Psme3, Psors1c2, Pstpip2, Ptpn3, Ptpro, Qtrt2, Rab28, Rab6b, Rap1gap2, Rer1, RNASE2, Rnf103, Rnf111, Rora, Samd12, Sash1, Sass6, Scg3, Scn3a, Scrn1, Sfrp1, Sgip1, Slain2,
Slc10a2, Slc22a15, Slc25a36, Slc4a8, Slc7a11, Smarce1, Smc1a, Sned1, Snrnp48, Snx13, Sppl3, Spry4, Ssh2, Ssr1, Stk35, Stradb, Svep1, Syn3, Syne1, Synpo2, Syvn1, Tab3, Tbc1d20, Tbc1d30, Tbl1xr1,
Tent4b, Tfap2c, Tgfb3, Tgfbr2, Thap12, Thsd7a, Tlk2, Tmed10, Tmem158, Tmem217, Tmem74, Tmem8b, Tpk1, Tram2, Trim2, Trip11, Ttll7, Tuba8, Uba5, Ube2n, Ube3a, Vwa1, Xpo6, Xrn1, Zfp418,
Zfp704, Zmym2, ZNF671

Gene set: mmu-miR-369-5p
